ubiquitin-like protein peptidase activity
Rattus norvegicus, Gene Ontology annotations

An isopeptidase activity that cleaves ubiquitin or ubiquitin-like proteins (ULP; e.g. ATG8, ISG15, NEDD8, SUMO) from target proteins.

Identifier: GO:0019783
Synonyms: small conjugating protein-specific isopeptidase activity; small conjugating protein-specific protease activity; ubiquitin-like hydrolase activity; ubiquitin-like protein-specific isopeptidase activity; ubiquitin-like protein-specific protease activity; ubiquitinyl-like hydrolase activity
Parent terms: is a peptidase activity
Child terms with annotated genes: deSUMOylase activity (11); deNEDDylase activity (5); ISG15-specific peptidase activity (1); ubiquitin-like protein-specific endopeptidase activity (5); deUFMylase activity (2); deubiquitinase activity (101)
Aspect: molecular function
Evidence codes: IEA electronic annotation; ISO sequence orthology; ISS sequence or structural similarity

Genes annotated directly (2):
- Zup1 (zinc finger containing ubiquitin peptidase 1): enables, IEA
- Usp50 (ubiquitin specific peptidase 50): enables, IEA; ISO

Shown not to apply (1):
- Otulinl (OTU deubiquitinase with linear linkage specificity like): enables, ISS; ISO

Further genes annotated to more specific terms (114):
- Otud6a (OTU deubiquitinase 6A)
- Otud1 (OTU deubiquitinase 1)
- Mindy3 (MINDY lysine 48 deubiquitinase 3)
- Usp13 (ubiquitin specific peptidase 13)
- Mindy1 (MINDY lysine 48 deubiquitinase 1)
- Usp10 (ubiquitin specific peptidase 10)
- Usp15 (ubiquitin specific peptidase 15)
- Otub1l1 (OTU deubiquitinase, ubiquitin aldehyde binding 1 like 1)
- Uchl3 (ubiquitin C-terminal hydrolase L3)
- Usp20 (ubiquitin specific peptidase 20)
- Bap1 (BRCA1 associated deubiquitinase 1)
- Usp29 (ubiquitin specific peptidase 29)
- Desi2 (desumoylating isopeptidase 2)
- Usp30 (ubiquitin specific peptidase 30)
- Mysm1 (myb-like, SWIRM and MPN domains 1)
- Psmd14 (proteasome 26S subunit, non-ATPase 14)
- Usp12l1 (ubiquitin specific peptidase 12 like 1)
- Otud4 (OTU deubiquitinase 4)
- Usp17l8 (ubiquitin specific peptidase 17 like family member 8)
- Otud5 (OTU deubiquitinase 5)
- Otud7b (OTU deubiquitinase 7B)
- Senp3 (SUMO specific peptidase 3)
- Usp17l (ubiquitin specific peptidase 17 like)
- Usp48 (ubiquitin specific peptidase 48)
- Usp49 (ubiquitin specific peptidase 49)
- Usp35 (ubiquitin specific peptidase 35)
- Usp9y (ubiquitin specific peptidase 9, Y-linked)
- Usp2 (ubiquitin specific peptidase 2)
- Eif3h (eukaryotic translation initiation factor 3, subunit H)
- Usp9x (ubiquitin specific peptidase 9, X-linked)
- Usp8 (ubiquitin specific peptidase 8)
- Uchl5 (ubiquitin C-terminal hydrolase L5)
- Stambpl1 (STAM binding protein-like 1)
- Mindy4 (MINDY lysine 48 deubiquitinase 4)
- Josd2 (Josephin domain containing 2)
- Stambp (Stam binding protein)
- Usp45 (ubiquitin specific peptidase 45)
- Brcc3 (BRCA1/BRCA2-containing complex subunit 3)
- Ufsp2 (UFM1-specific peptidase 2)
- Usp42 (ubiquitin specific peptidase 42)
- Usp17lh (ubiquitin specific peptidase 17 like H)
- ENSRNOG00000070918
- Cops5 (COP9 signalosome subunit 5)
- LOC120102396 (sentrin-specific protease 2-like)
- Senp2 (SUMO specific peptidase 2)
- Hint1 (histidine triad nucleotide binding protein 1)
- Usp22 (ubiquitin specific peptidase 22)
- Senp5 (SUMO specific peptidase 5)
- Usp19 (ubiquitin specific peptidase 19)
- Otud7a (OTU deubiquitinase 7A)
- Usp1 (ubiquitin specific peptidase 1)
- Usp18 (ubiquitin specific peptidase 18)
- Uchl1 (ubiquitin C-terminal hydrolase L1)
- Senp5l1 (SUMO specific peptidase 5 like 1)
- Usp46 (ubiquitin specific peptidase 46)
- Usp36 (ubiquitin specific peptidase 36)
- Usp26 (ubiquitin specific peptidase 26)
- Tnfaip3 (TNF alpha induced protein 3)
- Usp24 (ubiquitin specific peptidase 24)
- Usp17la2 (ubiquitin specific peptidase 17-like a2)
- Senp1 (SUMO specific peptidase 1)
- Zranb1 (zinc finger RANBP2-type containing 1)
- Usp47 (ubiquitin specific peptidase 47)
- Usp33 (ubiquitin specific peptidase 33)
- Ufsp1 (UFM1-specific peptidase 1)
- Usp27x (ubiquitin specific peptidase 27, X-linked)
- Atxn3 (ataxin 3)
- Yod1 (YOD1 deubiquitinase)
- Tank (TRAF family member-associated NFKB activator)
- Usp54 (ubiquitin specific peptidase 54)
- Usp44 (ubiquitin specific peptidase 44)
- Usp3 (ubiquitin specific peptidase 3)
- Senp18 (Sumo1/sentrin/SMT3 specific peptidase 18)
- Otud3 (OTU deubiquitinase 3)
- Usp39 (ubiquitin specific peptidase 39)
- Usp16 (ubiquitin specific peptidase 16)
- Josd1 (Josephin domain containing 1)
- Usp40 (ubiquitin specific peptidase 40)
- Brcc3dc (BRCA1/BRCA2-containing complex, subunit 3, domain containing)
- Usp12 (ubiquitin specific peptidase 12)
- Usp51 (ubiquitin specific peptidase 51)
- Otub2 (OTU deubiquitinase, ubiquitin aldehyde binding 2)
- Otulin (OTU deubiquitinase with linear linkage specificity)
- Usp5 (ubiquitin specific peptidase 5)
- Usp38 (ubiquitin specific peptidase 38)
- Usp32 (ubiquitin specific peptidase 32)
- Usp53 (ubiquitin specific peptidase 53)
- Usp14 (ubiquitin specific peptidase 14)
- Usp28 (ubiquitin specific peptidase 28)
- LOC120102398 (sentrin-specific protease 2-like)
- Usp7 (ubiquitin specific peptidase 7)
- Usp34 (ubiquitin specific peptidase 34)
- Vcpip1 (valosin containing protein interacting protein 1)
- Usp31 (ubiquitin specific peptidase 31)
- Desi1 (desumoylating isopeptidase 1)
- Senp7 (SUMO specific peptidase 7)
- Mindy2 (MINDY lysine 48 deubiquitinase 2)
- Zc3h12a (zinc finger CCCH type containing 12A)
- Usp17la (ubiquitin specific peptidase 17-like A)
- Uspl1 (ubiquitin specific peptidase like 1)
- Mpnd (MPN domain containing)
- Senp6 (SUMO specific peptidase 6)
- Senp8 (SUMO peptidase family member, NEDD8 specific)
- Usp11 (ubiquitin specific peptidase 11)
- Otud6b (OTU deubiquitinase 6B)
- Eif3f (eukaryotic translation initiation factor 3, subunit F)
- Usp43 (ubiquitin specific peptidase 43)
- Usp4 (ubiquitin specific peptidase 4)
- Usp25 (ubiquitin specific peptidase 25)
- Cyld (CYLD lysine 63 deubiquitinase)
- Otub1 (OTU deubiquitinase, ubiquitin aldehyde binding 1)
- Mindy4b (MINDY family member 4B)
- Usp21 (ubiquitin specific peptidase 21)
- Usp37 (ubiquitin specific peptidase 37)
